Disease: autosomal dominant nonsyndromic deafness 65
Species: Homo sapiens
Database: Alliance of Genome Resources disease annotations
Description: An autosomal dominant nonsyndromic deafness that has material basis in mutation in the TBC1D24 gene on chromosome 16p13.
Identifier: DOID:0110586
Synonyms: AUTOSOMAL DOMINANT NONSYNDROMIC HEARING LOSS 65
Parent terms: is a autosomal dominant nonsyndromic deafness; is a Deafness
Evidence codes: IAGP association of genotype and phenotype; IEA electronic annotation

Associated genes (1):
- TBC1D24 (TBC1 domain family member 24): implicated, IAGP | implicated via orthology, IEA based on Tbc1d24 (Mmu)
